hypomyelinating leukodystrophy 24
Drosophila melanogaster, Alliance of Genome Resources disease annotations

A hypomyelinating leukodystrophy characterized by global developmental delay and neurologic deterioration that has material basis in heterozygous mutation in the ATP11A gene on chromosome 13q34.

Identifier: DOID:0070406
Synonyms: HLD24
Parent terms: is a autosomal dominant disease; is a hypomyelinating leukodystrophy
Evidence codes: IEA electronic annotation

Associated genes (2):
- CG4301 (uncharacterized protein): implicated via orthology, IEA based on ATP11A (Hsa)
- CG9981 (uncharacterized protein): implicated via orthology, IEA based on ATP11A (Hsa)
